GO0000278 mitotic cell cycle
Mus musculus, miEAA, miRWalk GO mature

microRNAs (5):
mmu-miR-15a-5p, mmu-miR-9-5p, mmu-miR-124-3p, mmu-miR-17-5p, mmu-miR-301b-3p
